# PMC5056720-pone.0164535.s001.xlsx-AR-DE Genes With KSC P-Val 05-Gene Symbol AR

Organism: Homo sapiens
Source: Enrichr library Rummagene transcription factors
Set type: gene sets mined from supplementary tables of open-access papers
Resource: https://rummagene.com/

Genes (147):
CHST2, HSPA2, PTPRN2, MLPH, ACAD8, MT2A, IGF1, TNFRSF10A, NFIB, NDRG1, KCNMA1, DAPK1, EPN2, ZBTB44, DNAJB9, MYBPC1, PAK1IP1, CD40, GNAL, RAB4A, AKAP12, SCD, LRRFIP2, NAT2, STK17B,
SLC15A2, MPHOSPH9, APPBP2, HYDIN, CGA, ANKZF1, CDK3, WIPI1, PTGER4, TNFAIP3, FMO5, RAB3B, TIPARP, GLB1L2, PICALM, HMGCS1, STK39, CENPN, SAR1A, NNMT, FGFR3, NR2F6, PGC, CYB5A, SPATA2,
SLC16A6, RAB27A, KLK15, FADS1, OAZ3, CAMKK2, ACSL3, AGR2, WHRN, MERTK, AQP3, ABHD2, UAP1, MICAL1, KLK1, FGF17, RALY, STEAP4, PER1, VLDLR, IGF1R, CDKL2, TPD52, PMEPA1, DBI,
TNFRSF10C, RAD54B, CBLL2, CDC25A, ACSM1, ORM1, TNFRSF10B, ATAD2, MTMR2, LAT2, WIPF1, ORM2, GNMT, KLHL36, MAK, FZD5, LRCH4, NCAPD3, PACS1, SNAI2, FADS2, WWC1, BICD2, PLA2G5, SPDEF,
MBOAT2, MICOS10-NBL1, SLC2A14, CNR1, CTNNA2, SLC2A3, TUBA3C, TRIM36, PCTP, PDLIM5, LIFR, CLDN8, EAF2, CBLL1, ZBTB10, MME, LDLR, PTPRM, KRT8, ACOX3, TUBA3D, SOCS2, NTAQ1, HMGXB3, TMPRSS2,
SORD, SGK1, DLX2, SCAP, MT1X, TNFRSF10D, FBXW2, KCTD3, NBL1, CYTH1, INSIG1, INPP4B, NKX3-1, FKBP5, LPAR3, MNMIP1, PDZRN3, NAT1, SLC6A3, SLC26A3, SEC24D, HPGD

Study: PMC5056720
